# meiotic gene conversion

Organism: Rattus norvegicus
Source: Gene Ontology annotations
Aspect: biological process
Evidence codes: ISO sequence orthology

The cell cycle process in which genetic information is transferred from one helix to another. It often occurs in association with general genetic recombination events, and is believed to be a straightforward consequence of the mechanisms of general recombination and DNA repair. For example, meiosis might yield three copies of the maternal version of an allele and only one copy of the paternal allele, indicating that one of the two copies of the paternal allele has been changed to a copy of the maternal allele.

Genes annotated directly (3):
- Prdm9 (PR/SET domain 9): acts upstream of or within, ISO
- Rnf212 (ring finger protein 212): involved in, ISO
- Tex11 (testis expressed 11): involved in, ISO

Identifier: GO:0006311
Synonyms: gene conversion without reciprocal crossover
Parent terms: is a gene conversion; is a meiosis I cell cycle process
